Organism: Homo sapiens
Source: RegNetwork

Targets (21):
CDKN2B FOXO1 PRKCD NOTCH1 CREBBP MYH11 FGFBP1 EP300 RARA CCNB1 GTF2E2 CXCR4 ITGB2 CCND1 NFKB1 SET GTF2F2 MMP9 BIRC5 FASN HIF1A

Regulator: KLF5 (KLF transcription factor 5)
